Organism: Danio rerio
Source: Alliance of Genome Resources disease annotations
Evidence codes: IEA electronic annotation

Associated genes (2):
- pde11a (phosphodiesterase 11a): implicated via orthology, IEA based on PDE11A (Hsa)
- pde11al (phosphodiesterase 11a, like): implicated via orthology, IEA based on PDE11A (Hsa)

Disease: primary pigmented nodular adrenocortical disease 2
A primary pigmented nodular adrenocortical disease that has material basis in heterozygous mutation in the PDE11A gene on chromosome 2q31.2.
Identifier: DOID:0070547
Synonyms: adrenal Cushing syndrome, due to PPNAD2; Pigmented Micronodular Adrenocortical Disease, Primary, 2; PPNAD2
Parent terms: is a autosomal dominant disease; is a primary pigmented nodular adrenocortical disease
